# low-density lipoprotein particle clearance

Organism: Rattus norvegicus
Source: Gene Ontology annotations
Aspect: biological process
Evidence codes: IBA biological aspect of ancestor; IDA direct assay; IEA electronic annotation; ISO sequence orthology

The process in which a low-density lipoprotein particle is removed from the blood via receptor-mediated endocytosis and its constituent parts degraded.

Genes annotated directly (9):
- Dgat2 (diacylglycerol O-acyltransferase 2): involved in, IEA; ISO
- Ldlr (low density lipoprotein receptor): acts upstream of or within, ISO | involved in, ISO
- Commd1 (copper metabolism domain containing 1): acts upstream of or within, ISO
- Cd36 (CD36 molecule): involved in, IBA; ISO
- Lipc (lipase C, hepatic type): involved in, IDA PMID:8071607
- Washc1 (WASH complex subunit 1): acts upstream of or within, ISO
- Cd36l1 (CD36 molecule like 1): involved in, IBA; ISO
- LOC134486712 (platelet glycoprotein 4-like): involved in, IBA; ISO
- Ehd1 (EH-domain containing 1): involved in, IEA; ISO

Genes annotated directly: involved in, ISO (4):
- Adipoq (adiponectin, C1Q and collagen domain containing)
- Apob (apolipoprotein B)
- Ldlrap1 (low density lipoprotein receptor adaptor protein 1)
- Scarb1 (scavenger receptor class B, member 1)

Identifier: GO:0034383
Synonyms: LDL clearance
Parent terms: is a plasma lipoprotein particle clearance
